GOMF_RECEPTOR_DECOY_ACTIVITY
Homo sapiens, MSigDB 2026.2.Hs, GO molecular function

receptor decoy activity

Exact source: GO:0140319

Members (8):
NPR3 TNFRSF10D TNFRSF10C TNFRSF6B CTLA4 ACKR5 ACKR2 TREM1
